# dosage compensation (GO:0007549)

Organism: Drosophila melanogaster
Source: FlyEnrichr library GO Biological Process 2018
Set type: genes annotated to a Gene Ontology biological process

Genes (20):
- AGO2 (Argonaute 2)
- Dcr-2 (Dicer-2)
- dop (drop out)
- dpn (deadpan)
- Elp1 (Elongator complex protein 1)
- loqs (loquacious)
- Mettl3 (Methyltransferase like 3)
- mle (maleless)
- mof (males absent on the first)
- msl-1 (male-specific lethal 1)
- msl-2 (male-specific lethal 2)
- msl-3 (male-specific lethal 3)
- ocm (over compensating males)
- scf (supercoiling factor)
- Spt5 (Spt5)
- Su(var)3-7 (Suppressor of variegation 3-7)
- Sxl (Sex lethal)
- Trl (Trithorax-like)
- Unr (Upstream of N-ras)
- vir (virilizer)
